Curated Gene Ontology annotations of one organism
Evidence codes: IMP mutant phenotype; ISS sequence or structural similarity

abscisic acid biosynthetic process (biological process, GO:0009688)
- OOU_Y34scaffold00719g26 (Cytochrome P450 monooxygenase ABA1): involved in, ISS PMID:26648962
- ABA4 (Short-chain dehydrogenase/reductase ABA4): involved in, IMP PMID:26648962
- ABA2 (Cytochrome P450 monooxygenase ABA2): involved in, ISS PMID:26648962

isocitrate lyase activity (molecular function, GO:0004451)
- ICL1 (Isocitrate lyase): enables, ISS

methylisocitrate lyase activity (molecular function, GO:0046421)
- ICL1: enables, ISS

glyoxysome (cellular component, GO:0009514)
- ICL1: located in, ISS

mitochondrial intermembrane space (cellular component, GO:0005758)
- COX19 (Cytochrome c oxidase assembly protein COX19): located in, ISS

Organism: Pyricularia oryzae Y34
